Organism: Canis lupus familiaris
Source: Gene Ontology annotations
Aspect: molecular function
Evidence codes: IBA biological aspect of ancestor; IDA direct assay; IEA electronic annotation

Genes annotated directly (3):
- RYR1 (ryanodine receptor 1): enables, IEA; IBA
- RYR3 (ryanodine receptor 3): enables, IEA; IBA
- RYR2 (ryanodine receptor 2): enables, IDA PMID:15041652; IEA; IBA

GO term: ryanodine-sensitive calcium-release channel activity
Enables transmembrane transfer of calcium ions from an intracellular store to the cytosol on induction by increased calcium concentration and is sensitive to the plant alkaloid ryanodine.
Identifier: GO:0005219
Parent terms: is a calcium-induced calcium release activity
